fermentative metabolism: decreased rate (galactose)
Saccharomyces cerevisiae S288C, Saccharomyces Genome Database phenotype annotations

Parent terms: is a fermentative metabolism: decreased rate

Genes whose perturbation gives this phenotype (1):
- REG1 (protein phosphatase regulator REG1): reduction of function, classical genetics PMID:6988675
